Hypermanganesemia with dystonia polycythemia and cirrhosis
Homo sapiens, Enrichr library Rare Diseases AutoRIF Gene Lists

Set type: genes associated with a disease
Resource: https://amp.pharm.mssm.edu/geneshot/

Genes (9):
AGA, ATP2A3, ATP2C1, ATP2C2, CA2, EPO, PRKN, SLC30A10, SLC30A8
